# hsa-miR-4501

Organism: Homo sapiens
Source: Harmonizome dataset TargetScan Predicted Conserved microRNA Targets
Set type: microRNA
Association: target gene-microRNA associations predicted using conserved miRNA seed sequences
Measurement: association by computational motif search

Genes (139):
PLEKHM3 TUBGCP3 NPAS3 SYT17 FST IRAG1 FYCO1 SLC16A2 PUM2 SARNP MYT1L ADAMTS6 ROBO1 ARID1B UBE4A HNMT ASXL2 RAB21 YME1L1 TMEM123 CA10 MMP24 BAG4 MRTFB MAPRE2
TRIQK TMEM248 PLEKHA1 RIT1 RANBP2 KCNE4 PPARA MACROD2 DNAJA2 ZNF26 SPRED1 DCTD AGFG1 DLD VTI1A C1orf52 AFF4 DBT SCAF11 EIF4B PDE4D SEPTIN7 POGLUT1 ANKRD50 ELAVL2
MMAB EPS8 SLC24A2 FAM168B SNX1 KCNG3 HIPK2 DPP10 QKI PPM1B AGO1 ANKRD13A GPATCH8 PKIA MEIS1 ACTL7B KLHL28 GDF11 TTPAL VPS36 SDK1 HS2ST1 SYT11 SMOC2 ANGPTL4
RER1 TUBB2B RBM24 ZNF275 KCNJ13 THAP3 NAMPT PLAGL2 APC VAPB RBMS1 ARID5B TCF4 DOC2A PCGF5 RBMS3 LINC03122 RS1 PHLPP2 TMEM169 TLK1 TMEM184B SMC1A MRPS25 KDM6B
ZC3H12B SIGLEC1 CUX1 APBB2 DDX54 TSTD2 ICE2 SAMD12 CBX5 FAM169A PABIR1 GPR180 INPP5A CAPRIN1 KDM5C RAB3B ACVR1C IER5L PTCH1 CCDC71L CREB1 AFF2 ZFAND5 SPATS2L EBF1
NFIB EDNRB DCLRE1B EIF5A2 HSPA12A TRMT9B TRAF6 PAIP2B NUFIP2 CHIC1 ETNK1 BNC2 BLOC1S6 SLC30A8

Link: http://www.targetscan.org/cgi-bin/targetscan/vert_70/targetscan.cgi?mirg=hsa-miR-4501
